# Decreased Circulating Cholesterol Level MP:0005179

Organism: Mus musculus
Source: Enrichr library MGI Mammalian Phenotype Level 4 2024
Set type: genes associated with a phenotype
Resource: http://www.informatics.jax.org/

Genes (268):
Aak1, Abca1, Abca7, Abca8b, Abcb4, Abcg5, Abcg8, Abhd8, Acsl5, Actb, Adgrf5, Adipor2, Aebp1, Akap9, Aldh2, Aldoc, Angptl3, Angptl4, Anp32b, Apoa1, Apoa2, Apoa4, Apob, Apobec1, Apoc4,
Apoe, Apom, Por, Atad3a, Atg4b, Baat, Bag3, Baz1b, Bcorl1, Bhlhe40, Bhmt, Bzw2, C1qtnf1, C1qtnf2, C2cd4b, Camsap3, Cat, Cblif, Cbx6, Ccdc92, Ccny, Celf4, Cenpo, Ces1g, Chd7,
Copg1, Cracdl, Crhr2, CRYZL2P-SEC16B, CTAGE1, Ctsa, Cxcl14, Cygb, Cyp27a1, Cyp8b1, Dbn1, Dbnl, Dcun1d3, Ddx51, Dhcr24, Dhx40, Dio1, Dll1, Dmxl2, Dnmt3a, Dusp1, Dusp7, Dym, Dync1i2, Eif4e3,
Elk4, Elmod1, Elovl6, Emcn, Enam, Enc1, Eps8l2, Esco1, Etv6, Fa2h, Fabp2, Fabp6, Fads1, Fam117b, Fam161a, Fam234b, Far2, Fbf1, Fbxo41, Fgd5, Fgl1, Fhl1, Fmo5, Foxa3, Foxo1,
Foxo6, G6pc3, Gatm, Gba1, Gc, Ghr, Gnas, Gpam, Gpat3, Gpld1, Gusb, Hells, Hif1an, Hnf4a, Hpn, Hr, Htr2c, Ide, Igf2bp2, Il10, Il1rn, Il2ra, Ilrun, Inppl1, Jak1, Kat2b,
Kiss1r, Kit, Klb, Kpna1, Krtap17-1, Lactb, Larp1, Lcat, Ldlr, Lima1, LINC01157, Lnpep, Ltbp1, Lyn, Mark2, Mbtps1, Micos13, Mir122, Mlxipl, Mogat2, Mstn, Mta3, Mttp, Myh7b, Mysm1,
Myzap, Nab2, Ncoa3, Ndst3, Nemf, Nes, Ngdn, Nr0b2, Nr2c2, Nr5a2, Nrxn1, Nsun2, Nucks1, Optn, Or4m1, P2ry13, Pabpc4, Padi4, Pah, Parvb, Pbx3, Pcdh15, Pcdhb6, Pcsk5, Pcsk9,
Pde10a, Pemt, Pex2, Pex3, Phyh, Pik3cb, Pitpnm1, Pitx3, Pkn2, Pla2g12b, Plekhf2, Pnlip, Pon2, Ppard, Pparg, Ppargc1a, Ppargc1b, Ppp2r5c, Prkab1, Prkar2b, Prkd3, Pycr2, Pygl, Rab36, Rab5c,
Rapgef3, Reep1, Rgp1, Rilpl2, Rnf10, Rnf130, Rora, SAA3P, Samd4, Sar1b, Scube3, Sec14l2, Sec24a, Serpine1, Sertad2, Setbp1, Setd1a, Sgo1, Sidt2, Sik1, Sik3, Slain2, Slc16a2, Gda, Slc27a5,
Slc29a3, Slc38a2, Slc51a, Slurp1, Smc5, Snx5, Soat2, Sorbs2, Sox21, Sptbn1, Srebf1, Stard10, Stard4, Tchp, Tex261, THUMPD3-AS1, Tial1, Tm6sf2, Tmem248, Tmem41b, Tmprss15, Tnip1, Tnks, Tox, Trim8,
Trmt10a, Ttc28, Txndc5, Ube2d1, Ube3b, Umod, Usp20, Vil1, Vkorc1l1, Wrap53, Wwox, Xbp1, Ywhab, Zfand6, ZNF175, ZNF565, Zzef1
